Sthenoteuthis oualaniensis: curated Gene Ontology annotations
Source: UniProt-GOA
Evidence codes: IDA direct assay

bioluminescence (biological process, GO:0008218)
- sympp (Symplectin): involved in, IDA PMID:12054553
